# FIGLA (folliculogenesis specific bHLH transcription factor)

Organism: Homo sapiens
Source: ChEA3 tissue library, retina
Content: genes co-expressed with the factor in samples of this tissue

Co-expressed genes (300):
CD207 ZNF214 RP11-553K23.2 LCA5 FZD3 ARMC2 RP11-213G2.3 THAP9 ZNF197 CLEC4F GXYLT1P6 RP11-848G14.2 HFM1 LRP2 ACTG1P1 RSBN1 RP11-50E11.2 ZNF721 NPY1R OSGEPL1 RP11-142C4.5 ACVR2A ALMS1P1 C1QTNF3-AMACR FOXI3
ZMYM5 LRRC3B CLHC1 RP4-777O23.3 TPTE2P5 NODAL RPL21P54 CTAGE3P INSYN2A PPIEL ELF2 CTB-16J4.1 MEIS1 IFT74 RAB28 ZNF518A SP4 RPS27P25 LRRC10B RSPH4A TIGD3 CDON PCDHB3 UBXN10 ZHX1
TOP2B ZBTB10 TMPRSS11A ZIC1 DLL1 CERKL PTAR1 AKT3 ENPP7P10 SENP6 CEP85L TSLIG2 AUH RP11-203L2.3 SPSB4 MATCAP2 LRRIQ1 SMARCA5 RLF CCDC191 TTC32 ZNF25 PMS1 ZNF518B RP11-524C21.1
GKAP1 RFX3 RP11-46A10.6 KCNA3 RASA4CP MATR3 ENKUR GXYLT1P3 SNHG33 NAT8 RSBN1L EAF2 RP11-175P13.3 RP11-562I5.1 REPS1 LRRTM3 MSH4 OR7E89P HSF2 NPY5R BTNL2 CNOT7 FAM184A METTL14 ZNF34
CHD7 ACVR2B RP11-611L7.2 ID4 KCNMB4 CTC-303L1.1 NDST4 PKDCC ELOCP21 RP11-3B12.4 P2RY12 N4BP2 GIN1 RP11-694I15.7 ST13P20 SSBP2 FIGNL2 BBIP1 PABPC1P7 REV1 RP11-142C4.4 ZFP37 PPM1L PLAG1 DNAJC19P4
ZFAND4 EPB41L5 CEP290 TTC23L BTAF1 ICA1L PCM1 CEP70 TET1 ADH1A PURG CADM1 POU3F1 RP11-46A10.8 TTC21B RP11-688H10.1 KIF27 KLHL24 TBL1XR1 ZNF502 STOX2 ZFP2 COP1 CDC14A RP11-232D9.4
BTG1P1 DNAI1 TRDMT1 ARB2A PLEKHG1 NEK4 GLYATL1P2 MIER3 ZMYM2 STXBP5L ZNF514 PRKRA ZNF879 TADA1 TTLL7 MFSD8 GAPDHP42 ARMC8 COL2A1 ZIC4 ZNF654 ROPN1B RP11-50B3.1 RP11-521A24.1 ZSCAN21
ST7L ADGRB3 LZTFL1 PCF11 SKIL CNTRL SMTNL1 RP11-342L8.2 CFAP91 FAM185BP FSD1L C9orf72 RP5-837I24.1 RP11-183E9.2 GPR171 ANKRD26 USPL1 CCDC183 ZBBX PEX1 RUFY3 RP11-1305N21.3 PIH1D2 HACE1 MRPS21P3
RP3-465N24.5 COX5BP6 ZNF454 ZNF10 AC069063.1 PTPRQ RP11-74K11.1 BEND5 SPAST CEP44 AASDH AC125232.1 TRIM24 ZNF644 TAS2R10 LRGUK MICU3 SAMTOR RPL21P32 PDIK1L ZCCHC10 RGS22 RPL5P30 ZDHHC21 SLC2A3P2
ZNF678 SCAF8 ZBTB44 NYAP1 C11orf42 ZNF138 PTCHD3P2 RP11-111H13.1 ALG10 JMY MRLN RP11-15K19.2 PLEKHA8 CTAGE14P ZBED8L RBBP4 RP4-730K3.3 IMMP1L VDAC1P12 HELQ CREB1 CFAP206 TEKT2 FZD5 ZNF488
GPBP1 PRIMPOL SEC22A SWT1 KDM5B SRSF12 FAM185A RP11-509P12.1 CARF NXPH2 AKIRIN1P1 MAP4K3 RP11-20P5.2 AGO4 NR1D2 TAF13P2 HMGN2P21 GLUD1P2 CILK1 ATF2 NLRP14 CENPC ZNF608 MRPS31P5 VENTXP7
REM2 CCDC181 CASD1 RP11-562I5.2 ZNF510 AC069063.2 SAXO6 AZIN1 MAPK8 EPC2 CFAP100 MAP3K4 NKAIN3 ARID4B PSIP1 TRIM71 ARL6 MRPS31P4 RP11-213G2.5 CRACD TAS2R6P R3HCC1L ARL5B PCDHB4 ZNF250
